'de novo' UMP biosynthetic process
Arabidopsis thaliana, Gene Ontology annotations

The chemical reactions and pathways resulting in the formation of UMP, uridine monophosphate, starting with the synthesis of (S)-dihydroorotate from bicarbonate; UMP biosynthesis may either occur via reduction by quinone, NAD+ or oxygen.

Identifier: GO:0044205
Synonyms: 'de novo' UMP biosynthesis
Parent terms: is a UMP biosynthetic process
Aspect: biological process
Evidence codes: IEA electronic annotation

Genes annotated directly: involved in, IEA (5):
PYR4, AT3G54470, PYRD, PYRB, CARA
